Gene list: hsa-miR-4742-3p
Species: Homo sapiens
Database: Harmonizome dataset TargetScan Predicted Conserved microRNA Targets
Link: http://www.targetscan.org/cgi-bin/targetscan/vert_70/targetscan.cgi?mirg=hsa-miR-4742-3p
Set type: microRNA
Association: target gene-microRNA associations predicted using conserved miRNA seed sequences
Measurement: association by computational motif search

Genes (309):
CYRIA, MXD4, KLLN, VEGFA, CLIC1, ZFHX2, MAPK9, AKAP5, PUM1, CDK2AP1, CALCR, SCUBE2, QTMAN, MMP24, NKTR, RAB5A, GORASP1, TBX15, SLIT2, PCIF1, TMEFF1, MSANTD3-TMEFF1, GNG12, MBD5, LCA5,
TMEM158, U2SURP, CUX2, PDE10A, DCBLD2, PNN, COG5, FGD1, TMEM120A, ZMPSTE24, GRHL2, RFFL, KLHL14, EIF4A2, RND3, LRIF1, GOSR1, FBXO28, ORC4, MYPN, SMAD6, ZIC1, GRB10, ACSL4, CCNA2,
CYB5R4, JMJD1C, VPS33A, MOSMO, ZSCAN30, EGR3, DPP10, KMT2E, PCNX1, HSP90AA1, YOD1, CALM3, IQUB, PLPP7, SIX3, ZBTB10, EBF1, CCNG1, CALD1, ADAMTSL1, HOPX, EHD3, LMO3, THSD7A, ZFPM2,
GJC1, TLR4, C11orf58, SCAF8, OSBPL9, RAF1, HYCC2, RNF10, MMP28, MYO16, MEX3B, SOCS6, CEP85L, TOMM70, USP42, WDR33, GRM5, RTN3, EPHA5, NUFIP2, LRRC8C, ABRA, NCK2, GPR180, SIAH1,
INHBB, BTLA, SLC7A14, TMTC1, WIPF1, UBE2F, CUL3, PLXNB2, BET1, POLR3H, SH2D1A, AGO2, WBP4, SLC2A1, CLIP3, DSEL, GPR26, SF3B3, IDE, SEMA3E, KIF22, VAT1L, SH3RF2, TLK2, RNF169,
CAP1, PPP2R2A, GRIP2, DCAF13, PITPNA, ADGRA1, FBRSL1, HECW2, TMEM190, ZBTB7A, CSRNP3, PAIP1, EIF4E3, TFCP2, KMT2A, DGKQ, MCC, DNAJC13, INPP5K, STAG1, PSME3, MACROD2, DUSP2, SORBS3, DCTN2,
RAD23B, TMEFF2, SLC60A1, IRF2BP2, PPP1R2, ZNF148, CACNA2D2, KLF3, ANKRD40, JKAMP, TRA2B, ZDHHC9, PPM1A, SLC6A1, BICRAL, BMPR2, SEPTIN10, CXCR5, VCPKMT, WHRN, SIGLEC1, ZNF414, MAPRE1, ATP11A, SAR1B,
DDX3X, MOB1B, EFHD2, SAMD4A, PURB, CTSD, ATP2B1, RERE, SLIT1, SLCO4C1, CNOT1, THBS1, FANCI, R3HDM2, CD40LG, TP53INP1, PRKCI, WNT16, NAV3, MEIS1, XRN1, YWHAE, ELMO2, VPS37A, PANK3,
FGD4, CAMTA2, ACVRL1, SERBP1, HEATR1, SENP5, SIX4, KIAA1217, RBM12, PHIP, TANC2, TENM2, CCNT2, RBM47, KIF1B, ACVR2B, SLC28A3, AFF3, MARCHF4, TOR1AIP2, AKIRIN1, RNF144A, OSBP2, PTP4A1, PHF21B,
ATP1B4, GATA3, SORBS1, CHRNE, TNPO1, FOSL2, DGKE, ERCC6L2, PEG3, UHMK1, SHISA9, LRRC45, CEP41, MAPK10, PROSER1, CHD7, MBNL3, SMC1A, ZNF469, PHF21A, GDNF, CCL22, BAGE2, BAGE3, APBB2,
PICALM, NANOS1, ASIC1, PAK2, UBASH3B, ATP7A, ERMN, BRD3, PHC3, CBX5, DOCK5, SLC48A1, DNAL1, PRRT3, TTC9, GPR85, ITCH, WNK3, PHLPP2, PLEKHM3, KLHDC10, AGPAT5, ULK2, HLF, HSPB7,
LDLRAD4, NUP58, TRPS1, RAB3B, NAA50, NRK, TRPM7, NFAT5, BCAT1, GABRB2, ONECUT2, RAP2B, PRP4K, CADM2, HDAC4, PALM2AKAP2, DDHD1, MCTS1, SEMA6C, RLIM, ASPNAT, PRKAA1, NR2C2, MYSM1, GIGYF2,
PDE4D, KCMF1, KLF6, SARM1, TAOK1, MTPN, IGF1R, STUM, SLC25A36
